Organism: Mus musculus
Source: Mouse Genome Informatics, Mammalian Phenotype annotations of single-gene genotypes

Genes whose perturbation gives this phenotype (1):
- Stat6 (signal transducer and activator of transcription 6): Stat6<tm1Gru>/Stat6<tm1Gru> PMID:9500796

Further genes annotated to more specific terms (11):
Card11, Foxp3, Gm41610, Gnai2, Il13ra1, Il5, Irf1, Nlrp3, Tcra-J, Trp53, Zfp35

Phenotype: abnormal circulating interleukin-5 level
anomaly in the amount in the blood of a cytokine that promotes differentiation and activation of eosinophils; it also triggers activated B-cells to differentiate into immunoglobulin-secreting cells
Identifier: MP:0008625
Synonyms: abnormal circulating B-cell growth factor-II level; abnormal circulating BCGF-II level; abnormal circulating eosinophil differentiation factor level; abnormal circulating IL-5 level; abnormal circulating IL5 level; abnormal circulating T-cell replacing factor level
Parent terms: is a abnormal circulating interleukin level; is a abnormal interleukin-5 level
Child terms with annotated genes: increased circulating interleukin-5 level (7); decreased circulating interleukin-5 level (4)
